# glycophagy

Organism: Canis lupus familiaris
Source: Gene Ontology annotations
Aspect: biological process
Evidence codes: IBA biological aspect of ancestor; IEA electronic annotation

The selective degradation of glycogen by macroautophagy.

Genes annotated directly (4):
- GAA (alpha glucosidase): involved in, IEA
- WDR45B (WD repeat domain 45B): involved in, IBA
- WIPI1 (WD repeat domain, phosphoinositide interacting 1): involved in, IBA
- WIPI2 (WD repeat domain, phosphoinositide interacting 2): involved in, IBA

Genes annotated directly: involved in, IBA; IEA (6):
- ATG12 (autophagy related 12)
- ATG2A (autophagy related 2A)
- ATG2B (autophagy related 2B)
- ATG3 (autophagy related 3)
- RB1CC1 (RB1 inducible coiled-coil 1)
- STBD1 (starch binding domain 1)

Identifier: GO:0061723
Parent terms: is a glycogen catabolic process; is a macroautophagy
